GO term: NatA complex
Species: Schizosaccharomyces pombe
Database: Gene Ontology annotations
Description: A conserved complex that catalyzes the transfer of an acetyl group to an N-terminal Ser, Ala, Gly, or Thr residue of a protein acceptor molecule. In Saccharomyces the complex includes Nat1p and Ard1p, and may contain additional proteins.
Identifier: GO:0031415
Synonyms: N-terminal acetyltransferase A complex
Parent terms: is a N-terminal protein acetyltransferase complex
Aspect: cellular component
Evidence codes: IBA biological aspect of ancestor; IDA direct assay; IEA electronic annotation

Genes annotated directly (4):
- naa10 (NatA N-acetyltransferase complex catalytic subunit Naa10): part of, IDA PMID:23912279; IEA; IBA
- naa15 (NatA N-acetyltransferase complex regulatory subunit Naa15): part of, IDA PMID:23912279; IBA; IEA
- naa50 (NatA N-acetyltransferase subunit Naa50): part of, IBA
- nat1 (NatA N-acetyltransferase complex subunit): part of, IBA
